Organism: Macaca mulatta
Source: Gene Ontology annotations
Aspect: biological process
Evidence codes: IEA electronic annotation

Genes annotated directly (1):
- FAP (fibroblast activation protein alpha): involved in, IEA

Further genes annotated to more specific terms (11):
- DPP4 (dipeptidyl peptidase 4)
- CHADL (chondroadherin like)
- NOTCH1 (notch receptor 1)
- CST3 (cystatin C)
- TNFRSF1A (TNF receptor superfamily member 1A)
- RECK (reversion inducing cysteine rich protein with kazal motifs)
- EMILIN1 (elastin microfibril interfacer 1)
- GDPD2 (glycerophosphodiester phosphodiesterase domain containing 2)
- TGFBR3 (transforming growth factor beta receptor 3)
- ADTRP (androgen dependent TFPI regulating protein)
- TIMP3 (TIMP metallopeptidase inhibitor 3)

GO term: negative regulation of extracellular matrix organization
Any process that stops, prevents or reduces the frequency, rate or extent of extracellular matrix organization.
Identifier: GO:1903054
Synonyms: down regulation of extracellular matrix organisation; down regulation of extracellular matrix organization; down-regulation of extracellular matrix organisation; down-regulation of extracellular matrix organization; downregulation of extracellular matrix organisation; downregulation of extracellular matrix organization
Parent terms: is a negative regulation of cellular component organization; is a regulation of extracellular matrix organization
Regulates: negatively regulates extracellular matrix organization
Child terms with annotated genes: negative regulation of extracellular matrix constituent secretion (3); negative regulation of extracellular matrix disassembly (6); negative regulation of extracellular matrix assembly (1); negative regulation of collagen fibril organization (2)
